Organism: Macaca mulatta
Source: Gene Ontology annotations
Aspect: biological process
Evidence codes: IBA biological aspect of ancestor; IEA electronic annotation; ISS sequence or structural similarity

Genes annotated directly (2):
- MOS (MOS proto-oncogene, serine/threonine kinase): involved in, ISS
- MYC (MYC proto-oncogene, bHLH transcription factor): involved in, IEA; ISS

Genes annotated directly: involved in, IEA (62):
MAP3K15, MEF2C, MAP3K20, MAPK8, TLR7, RIPK2, RAF1, MAPK3, PLVAP, EVI5L, KRAS, NLK, ATF2, MAPKAPK3, EDN1, BRAF, MAP3K6, MAP3K7, MAP4K5, MAP2K7, MAP3K13, MAPK8IP3, MAP3K11, HRAS, CCR5,
MAP3K9, POU4F2, MAPK8IP2, NPR2, MAP3K5, MAPK8IP1, MAP3K4, ZFP36L1, SMAD3, HSF1, SPAG9, YWHAE, TLR3, MAP3K21, MAPK9, MAPK15, PEA15, RIPK1, ZFP36, NFKB1, MAPK7, AKAP13, MAP3K10, MAPK4, MAPK12,
MAPK6, NRAS, SCG2, MAPK1, ZFP36L2, MAP4K2, MAPKAPK2, MAPK10, MAPK13, MAPK11, LRRK2, MAP4K3

Genes annotated directly: involved in, IEA; IBA (6):
MAP2K1, MAP2K3, MAP2K2, MAP3K8, MAP2K5, TAOK3

Genes annotated directly: involved in, IBA; IEA (6):
- MAP2K4 (mitogen-activated protein kinase kinase 4)
- MAP2K6 (mitogen-activated protein kinase kinase 6)
- MAP3K1 (mitogen-activated protein kinase kinase kinase 1)
- MAP3K14 (mitogen-activated protein kinase kinase kinase 14)
- MAP3K2 (mitogen-activated protein kinase kinase kinase 2)
- MAP3K3 (mitogen-activated protein kinase kinase kinase 3)

Genes annotated directly: involved in, IBA (5):
- MINK1 (misshapen like kinase 1)
- TNIK (TRAF2 and NCK interacting kinase)
- ARAF (A-Raf proto-oncogene, serine/threonine kinase)
- MAP4K4 (mitogen-activated protein kinase kinase kinase kinase 4)
- TAOK1 (TAO kinase 1)

Further genes annotated to more specific terms (17):
CTSH, DUSP6, DUSP7, DUSP9, EGF, FGF10, FGF23, HTR2B, ITGAV, JUN, KARS1, MAP3K12, MAP4K1, MAPK14, SOX9, TAOK2, WNK4

GO term: MAPK cascade
An intracellular protein kinase cascade containing at least a MAP kinase (MAPK). It starts with the activation of a MAP3K, and the consecutive activation of a MPK2K and a MAPK. The cascade can also contain an additional tier: the upstream MAP4K. The kinases in each tier phosphorylate and activate the kinase in the downstream tier to transmit a signal within a cell.
Identifier: GO:0000165
Synonyms: MAP kinase cascade; MAP kinase kinase kinase cascade; MAPK signal transduction; MAPKKK cascade; mitogen-activated protein kinase cascade
Parent terms: is a intracellular signaling cassette
Child terms with annotated genes: JNK cascade (22); p38MAPK cascade (13); stress-activated MAPK cascade (12); ERK1 and ERK2 cascade (18)
